phosphoribosylaminoimidazolesuccinocarboxamide synthase activity
Dictyostelium discoideum, Gene Ontology annotations

Catalysis of the reaction: 5-amino-1-(5-phospho-D-ribosyl)imidazole-4-carboxylate + L-aspartate + ATP = (2S)-2-[5-amino-1-(5-phospho-beta-D-ribosyl)imidazole-4-carboxamido]succinate + ADP + 2 H+ + phosphate.

Identifier: GO:0004639
Parent terms: is a acid-amino acid ligase activity
Aspect: molecular function
Evidence codes: IEA electronic annotation; ISS sequence or structural similarity

Genes annotated directly (1):
- purC/E (phosphoribosylaminoimidazole carboxylase): enables, IEA; ISS
